Gene list: TG(22:2(13Z,16Z)/20:3(5Z,8Z,11Z)/20:4(8Z,11Z,14Z,17Z))
Species: Homo sapiens
Database: Harmonizome dataset HMDB Metabolites of Enzymes
Link: http://www.hmdb.ca/metabolites/HMDB54466
Set type: metabolite
Association: protein-metabolite associations by manual literature curation
Measurement: association by literature curation

Genes (34):
APOA1 APOA4 APOA5 APOB APOC3 APOE CD36 CEL CES1 CETP CPT1A CPT1B CPT2 DGAT1 DGAT2 LIPA LIPC LIPE LIPF LIPG LPL MGLL MOGAT1 MOGAT2 MOGAT3
MTTP P4HB PLB1 PNLIP PNLIPRP1 PNLIPRP2 PNPLA3 PNPLA4 SLC27A1
